GO term: cytosolic ribosome hibernation
Species: Schizosaccharomyces pombe
Database: Gene Ontology annotations
Description: A cellular process that results in the silencing of ribosomes in quiescent cells. Quiescence takes place when cells encounter unfavorable conditions and cease to grow in bacteria and yeast. It also takes place in some specialized cells in higher eukaryotes, such as eggs. Ribosomes in a hibernation state are kept silent via association with proteins with inhibitory and protective functions.
Identifier: GO:0141014
Synonyms: ribosome hibernation
Parent terms: is a negative regulation of cytoplasmic translation
Aspect: biological process
Evidence codes: IMP mutant phenotype

Genes annotated directly (1):
- cpc2 (40S ribosomal protein RACK1): involved in, IMP PMID:39379376
